Organism: Homo sapiens
Source: miEAA, miRTarBase mature

microRNAs (13):
hsa-miR-5197-5p, hsa-miR-4763-3p, hsa-miR-7150, hsa-miR-1207-5p, hsa-miR-6830-5p, hsa-miR-526b-5p, hsa-miR-4736, hsa-miR-3912-3p, hsa-miR-4635, hsa-miR-551b-5p, hsa-miR-4496, hsa-miR-3907, hsa-miR-651-3p

microRNA set: AMER2
